sleep disorder
Homo sapiens, DISEASES (Jensen lab), knowledge channel; confidence from 1 to 5

A disease of mental health that involves disruption of sleep patterns.

Identifier: DOID:535
Synonyms: long sleeper syndrome; non-organic sleep disorder; sleep disorders; Sleep Related Neurogenic Tachypnea; Sleep Wake Disorder; sleep wake disorders
Parent terms: is a disease of mental health; is a Neurologic Manifestations
Child terms with annotated genes: familial temporal lobe epilepsy 1 (4); Dyssomnias (16); Parasomnias (6)

Genes annotated directly: confidence 5, MedlinePlus (8):
- P2RY11 (purinergic receptor P2Y11)
- HLA-DRB1 (major histocompatibility complex, class II, DR beta 1)
- CHKB (choline kinase beta)
- HLA-DQA1 (major histocompatibility complex, class II, DQ alpha 1)
- TNFRSF1B (TNF receptor superfamily member 1B)
- CPT1B (carnitine palmitoyltransferase 1B)
- HLA-DQB1 (major histocompatibility complex, class II, DQ beta 1)
- TNF (tumor necrosis factor)

Further genes annotated to more specific terms (12):
RELN, PTPRD, DEPDC5, LGI1, PHOX2B, BTBD9, MAP2K5, SKOR1, PRNP, TOX3, MEIS1, MICAL1
